Organism: Xenopus laevis
Source: Alliance of Genome Resources disease annotations
Evidence codes: IEA electronic annotation

Associated genes (62):
- alx4.L (ALX homeobox 4 L homeolog): marker via orthology, IEA based on ALX4 (Hsa)
- alx4.S (ALX homeobox 4 S homeolog): marker via orthology, IEA based on ALX4 (Hsa)
- amigo2.L (adhesion molecule with Ig-like domain 2 L homeolog): marker via orthology, IEA based on AMIGO2 (Hsa)
- amigo2.S (adhesion molecule with Ig-like domain 2 S homeolog): marker via orthology, IEA based on AMIGO2 (Hsa)
- apc.L (adenomatous polyposis coli L homeolog): implicated via orthology, IEA based on APC (Hsa)
- apc.S (adenomatous polyposis coli S homeolog): implicated via orthology, IEA based on APC (Hsa)
- apoc1.L (apolipoprotein C-I L homeolog): marker via orthology, IEA based on APOC1 (Hsa)
- arid1a.L (AT-rich interaction domain 1A L homeolog): marker via orthology, IEA based on ARID1A (Hsa)
- arid1a.S (AT-rich interaction domain 1A S homeolog): marker via orthology, IEA based on ARID1A (Hsa)
- cat.2.L (catalase, gene 2 L homeolog): marker via orthology, IEA based on CAT (Hsa)
- cat.2.S (catalase, gene 2 S homeolog): marker via orthology, IEA based on CAT (Hsa)
- cat.3.L (catalase, gene 3 L homeolog): marker via orthology, IEA based on CAT (Hsa)
- cat.3.S (catalase, gene 3 S homeolog): marker via orthology, IEA based on CAT (Hsa)
- cat.L (catalase, gene 1 L homeolog): marker via orthology, IEA based on CAT (Hsa)
- cd44.L (CD44 molecule (IN blood group) L homeolog): implicated via orthology, IEA based on CD44 (Hsa)
- cd44.S (CD44 molecule (IN blood group) S homeolog): implicated via orthology, IEA based on CD44 (Hsa)
- cdk12.L (cyclin-dependent kinase 12 L homeolog): marker via orthology, IEA based on CDK12 (Hsa)
- cdk12.S (cyclin-dependent kinase 12 S homeolog): marker via orthology, IEA based on CDK12 (Hsa)
- gpx1.L (glutathione peroxidase 1 L homeolog): marker via orthology, IEA based on GPX1 (Hsa)
- gpx1.S (glutathione peroxidase 1 S homeolog): marker via orthology, IEA based on GPX1 (Hsa)
- gpx4.L (glutathione peroxidase 4 L homeolog): marker via orthology, IEA based on GPX4 (Hsa)
- gpx4.S (glutathione peroxidase 4 S homeolog): marker via orthology, IEA based on GPX4 (Hsa)
- hnrnpa0.L (heterogeneous nuclear ribonucleoprotein A0 L homeolog): marker via orthology, IEA based on HNRNPA0 (Hsa)
- hnrnpa0.S (heterogeneous nuclear ribonucleoprotein A0 S homeolog): marker via orthology, IEA based on HNRNPA0 (Hsa)
- il1b.L (interleukin 1 beta L homeolog): marker via orthology, IEA based on IL1B (Hsa)
- il1b.S (interleukin 1 beta S homeolog): marker via orthology, IEA based on IL1B (Hsa)
- il6.L (interleukin 6 L homeolog): marker via orthology, IEA based on IL6 (Hsa)
- il6.S (interleukin 6 S homeolog): marker via orthology, IEA based on IL6 (Hsa)
- irf1.L (interferon regulatory factor 1 L homeolog): implicated via orthology, IEA based on IRF1 (Hsa)
- irf1.S (interferon regulatory factor 1 S homeolog): implicated via orthology, IEA based on IRF1 (Hsa)
- kmt2d.L (lysine methyltransferase 2D L homeolog): implicated via orthology, IEA based on KMT2D (Hsa)
- kmt2d.S (lysine methyltransferase 2D S homeolog): implicated via orthology, IEA based on KMT2D (Hsa)
- map2k4.L (mitogen-activated protein kinase kinase 4 L homeolog): marker via orthology, IEA based on MAP2K4 (Hsa)
- map2k4.S (mitogen-activated protein kinase kinase 4 S homeolog): marker via orthology, IEA based on MAP2K4 (Hsa)
- mapk14.S (mitogen-activated protein kinase 14 S homeolog): marker via orthology, IEA based on MAPK14 (Hsa)
- plce1.L (phospholipase C epsilon 1 L homeolog): implicated via orthology, IEA based on PLCE1 (Hsa)
- plce1.S (phospholipase C epsilon 1 S homeolog): implicated via orthology, IEA based on PLCE1 (Hsa)
- pmepa1.L (prostate transmembrane protein, androgen induced 1 L homeolog): marker via orthology, IEA based on PMEPA1 (Hsa)
- pmepa1.S (prostate transmembrane protein, androgen induced 1 S homeolog): marker via orthology, IEA based on PMEPA1 (Hsa)
- ptpn13.L (protein tyrosine phosphatase non-receptor type 13 L homeolog): marker via orthology, IEA based on PTPN13 (Hsa)
- ptpra.S (protein tyrosine phosphatase, receptor type A S homeolog): marker via orthology, IEA based on PTPRA (Hsa)
- ptprz1.L (protein tyrosine phosphatase, receptor type Z1 L homeolog): marker via orthology, IEA based on PTPRZ1 (Hsa)
- ptprz1.S (protein tyrosine phosphatase, receptor type Z1 S homeolog): marker via orthology, IEA based on PTPRZ1 (Hsa)
- rac1.L (Rac family small GTPase 1 L homeolog): marker via orthology, IEA based on RAC1 (Hsa)
- rnaset2.L (ribonuclease T2 L homeolog): marker via orthology, IEA based on RNASET2 (Hsa)
- rnf43.L (ring finger protein 43 L homeolog): implicated via orthology, IEA based on RNF43 (Hsa)
- rnf43.S (ring finger protein 43 S homeolog): implicated via orthology, IEA based on RNF43 (Hsa)
- rtel1.L (regulator of telomere elongation helicase 1 L homeolog): implicated via orthology, IEA based on RTEL1 (Hsa)
- slc7a5.L (solute carrier family 7 member 5 L homeolog): marker via orthology, IEA based on SLC7A5 (Hsa)
- slc7a5.S (solute carrier family 7 member 5 S homeolog): marker via orthology, IEA based on SLC7A5 (Hsa)
- stat1.L (signal transducer and activator of transcription 1 L homeolog): marker via orthology, IEA based on STAT1 (Hsa)
- stat1.S (signal transducer and activator of transcription 1 S homeolog): marker via orthology, IEA based on STAT1 (Hsa)
- stat5b.L (signal transducer and activator of transcription 5B L homeolog): marker via orthology, IEA based on STAT5B (Hsa)
- stat5b.S (signal transducer and activator of transcription 5B S homeolog): marker via orthology, IEA based on STAT5B (Hsa)
- stat6.L (signal transducer and activator of transcription 6 L homeolog): marker via orthology, IEA based on STAT6 (Hsa)
- stat6.S (signal transducer and activator of transcription 6 S homeolog): marker via orthology, IEA based on STAT6 (Hsa)
- tp53.L (tumor protein p53 L homeolog): implicated via orthology, IEA based on TP53 (Hsa)
- tp53.S (tumor protein p53 S homeolog): implicated via orthology, IEA based on TP53 (Hsa)
- ubr5.L (ubiquitin protein ligase E3 component n-recognin 5 L homeolog): implicated via orthology, IEA based on UBR5 (Hsa)
- ubr5.S (ubiquitin protein ligase E3 component n-recognin 5 S homeolog): implicated via orthology, IEA based on UBR5 (Hsa)
- xpo1.L (exportin 1 L homeolog): marker via orthology, IEA based on XPO1 (Hsa)
- xpo1.S (exportin 1 S homeolog): marker via orthology, IEA based on XPO1 (Hsa)

Further genes annotated to more specific terms (10):
alb.L alb.S cdh1.L cdh1.S gli1.L gli1.S smo.L smo.S xrcc1.L xrcc1.S

Disease: gastric adenocarcinoma
A stomach carcinoma that derives from epithelial cells of glandular origin.
Identifier: DOID:3717
Synonyms: adenocarcinoma of stomach; cancer of stomach, adenocarcinoma; stomach adenocarcinoma
Parent terms: is a adenocarcinoma; is a stomach carcinoma
Child terms with annotated genes: gastric papillary adenocarcinoma (4); gastric diffuse adenocarcinoma (2); gastric cardia adenocarcinoma (4); gastric tubular adenocarcinoma (4)
